Frank-Ter Haar syndrome
Xenopus laevis, Alliance of Genome Resources disease annotations

An otopalatodigital syndrome spectrum disorder characterized by megalocornea, multiple skeletal anomalies, characteristic facial dysmorphism (wide fontanels, prominent forehead, hypertelorism, prominent eyes, full cheeks, and micrognathia) and developmental delay that has material basis in homozygous or compound heterozygous mutation in the SH3PXD2B gene on chromosome 5q35.1.

Identifier: DOID:0111789
Synonyms: BORRONE DERMATOCARDIOSKELETAL SYNDROME; Borrone Di Rocco Crovato Syndrome; FTHS; megalocornea, multiple skeletal anomalies, and developmental delay; Melnick-Needles syndrome, autosomal recessive; SH3PXD2B-RELATED CONDITION
Parent terms: is a autosomal recessive disease; is a otopalatodigital syndrome spectrum disorder; is a congenital heart disease; is a syndrome; is a skin disease; is a arthropathy; is a Developmental Disabilities; is a mitral valve prolapse
Evidence codes: IEA electronic annotation

Associated genes (2):
- sh3pxd2b.S (SH3 and PX domains 2B S homeolog): implicated via orthology, IEA based on SH3PXD2B (Hsa)
- sh3pxd2b.L (SH3 and PX domains 2B L homeolog): implicated via orthology, IEA based on SH3PXD2B (Hsa)
